# WP297 IL 7 signaling pathway

Organism: Mus musculus
Source: miEAA, miRWalk Pathways mature

microRNAs (41):
mmu-miR-709, mmu-miR-146a-5p, mmu-miR-101a-3p, mmu-miR-15a-5p, mmu-miR-93-5p, mmu-miR-133a-3p, mmu-miR-26a-5p, mmu-miR-106b-5p, mmu-miR-7b-5p, mmu-miR-221-3p, mmu-miR-124-3p, mmu-miR-19b-3p, mmu-miR-139-5p, mmu-miR-29b-3p, mmu-miR-17-5p, mmu-miR-103-3p, mmu-miR-20a-5p, mmu-miR-758-3p, mmu-miR-136-5p, mmu-mir-29a, mmu-let-7b-5p, mmu-miR-425-5p, mmu-miR-301b-3p, mmu-miR-223-3p, mmu-miR-106a-5p,
mmu-miR-486a-5p, mmu-miR-149-5p, mmu-miR-181a-5p, mmu-miR-145a-5p, mmu-miR-24-3p, mmu-miR-10a-5p, mmu-miR-541-5p, mmu-miR-466h-5p, mmu-miR-30e-5p, mmu-miR-21a-5p, mmu-miR-335-5p, mmu-miR-297a-5p, mmu-miR-503-5p, mmu-mir-98, mmu-miR-340-5p, mmu-miR-324-3p
